Curated Gene Ontology annotations of one organism
Evidence codes: EXP inferred from experiment; IDA direct assay; IPI physical interaction

single-stranded DNA-binding protein complex (cellular component, GO:0044777)
- ssb (Single-stranded DNA-binding protein): part of, IDA PMID:23953921

homoserine O-succinyltransferase activity (molecular function, GO:0008899)
- metAS (Homoserine O-succinyltransferase): enables, EXP PMID:28581482

protein binding (molecular function, GO:0005515)
- rne (Ribonuclease E): enables, IPI with UniProtKB:Q3IJ73 PMID:20729366
- pnp (Polyribonucleotide nucleotidyltransferase): enables, IPI with UniProtKB:Q3IHD2 PMID:20729366

superoxide dismutase activity (molecular function, GO:0004784)
- sodB (Superoxide dismutase [Fe]): enables, EXP PMID:16713057

Organism: Pseudoalteromonas translucida TAC125
